PIP2(18:2(9Z,12Z)/18:1(11Z))
Homo sapiens, Harmonizome dataset HMDB Metabolites of Enzymes

Link: http://www.hmdb.ca/metabolites/HMDB10100
Set type: metabolite
Association: protein-metabolite associations by manual literature curation
Measurement: association by literature curation

Genes (80):
- ACAP1 (ArfGAP with coiled-coil, ankyrin repeat and PH domains 1)
- ASAP1 (ArfGAP with SH3 domain, ankyrin repeat and PH domain 1)
- ATP10A (ATPase phospholipid transporting 10A (putative))
- ATP10B (ATPase phospholipid transporting 10B (putative))
- ATP10D (ATPase phospholipid transporting 10D (putative))
- ATP11A (ATPase phospholipid transporting 11A)
- ATP11B (ATPase phospholipid transporting 11B (putative))
- ATP11C (ATPase phospholipid transporting 11C (ATP11C blood group))
- ATP8A1 (ATPase phospholipid transporting 8A1)
- ATP8A2 (ATPase phospholipid transporting 8A2)
- ATP8B1 (ATPase phospholipid transporting 8B1)
- ATP8B2 (ATPase phospholipid transporting 8B2)
- ATP8B3 (ATPase phospholipid transporting 8B3)
- ATP8B4 (ATPase phospholipid transporting 8B4 (putative))
- ATP9A (ATPase phospholipid transporting 9A)
- CAVIN2 (caveolae associated protein 2)
- INPP5D (inositol polyphosphate-5-phosphatase D)
- INPPL1 (inositol polyphosphate phosphatase like 1)
- PIGA (phosphatidylinositol glycan anchor biosynthesis class A)
- PIGB (phosphatidylinositol glycan anchor biosynthesis class B)
- PIGC (phosphatidylinositol glycan anchor biosynthesis class C)
- PIGF (phosphatidylinositol glycan anchor biosynthesis class F)
- PIGG (phosphatidylinositol glycan anchor biosynthesis class G (EMM blood group))
- PIGH (phosphatidylinositol glycan anchor biosynthesis class H)
- PIGL (phosphatidylinositol glycan anchor biosynthesis class L)
- PIGM (phosphatidylinositol glycan anchor biosynthesis class M)
- PIGN (phosphatidylinositol glycan anchor biosynthesis class N)
- PIGO (phosphatidylinositol glycan anchor biosynthesis class O)
- PIGQ (phosphatidylinositol glycan anchor biosynthesis class Q)
- PIGS (phosphatidylinositol glycan anchor biosynthesis class S)
- PIGT (phosphatidylinositol glycan anchor biosynthesis class T)
- PIGU (phosphatidylinositol glycan anchor biosynthesis class U)
- PIGV (phosphatidylinositol glycan anchor biosynthesis class V)
- PIGW (phosphatidylinositol glycan anchor biosynthesis class W)
- PIGX (phosphatidylinositol glycan anchor biosynthesis class X)
- PIGY (phosphatidylinositol glycan anchor biosynthesis class Y)
- PIGZ (phosphatidylinositol glycan anchor biosynthesis class Z (Gwada blood group))
- PIK3C3 (phosphatidylinositol 3-kinase catalytic subunit type 3)
- PIK3CA (phosphatidylinositol-4,5-bisphosphate 3-kinase catalytic subunit alpha)
- PIK3CB (phosphatidylinositol-4,5-bisphosphate 3-kinase catalytic subunit beta)
- PIK3CD (phosphatidylinositol-4,5-bisphosphate 3-kinase catalytic subunit delta)
- PIK3CG (phosphatidylinositol-4,5-bisphosphate 3-kinase catalytic subunit gamma)
- PIP4P1 (phosphatidylinositol-4,5-bisphosphate 4-phosphatase 1)
- PIP4P2 (phosphatidylinositol-4,5-bisphosphate 4-phosphatase 2)
- PISD (phosphatidylserine decarboxylase)
- PITPNA (phosphatidylinositol transfer protein alpha)
- PITPNB (phosphatidylinositol transfer protein beta)
- PITPNC1 (phosphatidylinositol transfer protein cytoplasmic 1)
- PITPNM1 (phosphatidylinositol transfer protein membrane associated 1)
- PITPNM2 (phosphatidylinositol transfer protein membrane associated 2)
- PITPNM3 (PITPNM family member 3)
- PLA1A (phospholipase A1 member A)
- PLCB1 (phospholipase C beta 1)
- PLCB2 (phospholipase C beta 2)
- PLCB3 (phospholipase C beta 3)
- PLCB4 (phospholipase C beta 4)
- PLCD1 (phospholipase C delta 1)
- PLCD3 (phospholipase C delta 3)
- PLCD4 (phospholipase C delta 4)
- PLCE1 (phospholipase C epsilon 1)
- PLCG1 (phospholipase C gamma 1)
- PLCG2 (phospholipase C gamma 2)
- PLCH1 (phospholipase C eta 1)
- PLCH2 (phospholipase C eta 2)
- PLCXD1 (phosphatidylinositol specific phospholipase C X domain containing 1)
- PLCXD2 (phosphatidylinositol specific phospholipase C X domain containing 2)
- PLCXD3 (phosphatidylinositol specific phospholipase C X domain containing 3)
- PLCZ1 (phospholipase C zeta 1)
- PLEKHA8 (pleckstrin homology domain containing A8)
- PLSCR1 (phospholipid scramblase 1)
- PLSCR2 (phospholipid scramblase 2)
- PLSCR3 (phospholipid scramblase 3)
- PLSCR4 (phospholipid scramblase 4)
- PLSCR5 (phospholipid scramblase family member 5)
- PLTP (phospholipid transfer protein)
- PREX1 (phosphatidylinositol-3,4,5-trisphosphate dependent Rac exchange factor 1)
- PTDSS1 (phosphatidylserine synthase 1)
- PTDSS2 (phosphatidylserine synthase 2)
- PTEN (phosphatase and tensin homolog)
- TPTE2 (transmembrane phosphoinositide 3-phosphatase and tensin homolog 2)
